# Lymphatic filariasis

Organism: Homo sapiens
Source: Enrichr library Rare Diseases GeneRIF ARCHS4 Predictions
Set type: genes associated with a disease
Resource: https://www.ncbi.nlm.nih.gov/gene/about-generif

Genes (200):
ABTB1 AC018755.18 ACSL1 ADAM8 ADGRE2 ADGRE3 ADGRE5 ADGRG3 ALOX5 AOAH AP5B1 APBB1IP APOBEC3A APOBR AQP9 ARAP1 ARHGAP25 ARHGAP27 ARHGAP30 ARRB2 ATG16L2 BCL3 BCL6 C5AR1 CCR1
CCR3 CD300LB CD53 CDC42SE1 CEACAM3 CFP CHST15 CLEC4E CLEC7A CPPED1 CSF2RB CSF3R CTDSP1 CTSS CXCR1 CXCR2 CYBB CYP4F3 CYTH4 DDX60L DENND3 DOCK8 DOK3 DPEP2 DYSF
EFHD2 EHBP1L1 ELF4 EVI2B FCGR2C FCGR3A FCGR3B FGL2 FGR FMNL1 FPR1 FPR2 FRAT1 GBP2 GCA GLT1D1 GMIP GNAI2 GPSM3 HCK HCLS1 HK3 HLA-A HLA-B HLA-C
HLA-E HRH2 IFNGR2 IGF2R IGSF6 IL13RA1 IL17RA IL1R2 IL6R ITGAM ITGAX ITM2B JAML LAPTM5 LCP1 LILRA1 LILRA2 LILRA6 LILRB2 LILRB3 LITAF LRP10 LRRC25 LRRK2 LSP1
LYN MAP3K3 MCL1 MGAT1 MMP25 MNDA MPEG1 MX2 MXD1 MYO1F MYO9B NADK NAMPT NBEAL2 NCF1 NCF1B NCF1C NCF2 NCF4 NFAM1 NIBAN1 NLRC4 NOD2 NPL OGFRL1
OSCAR P2RY13 PIK3AP1 PIK3R5 PILRA PLBD1 PLCB2 PLEKHO2 PLXNC1 PPM1M PPP1R18 PRKCD PROK2 PTAFR PTPRC PTPRE PTPRJ RARA RASGRP4 RASSF2 RASSF5 RIN3 RIPOR2 RNF149 RPS6KA1
RXRA SBNO2 SECTM1 SELPLG SIGLEC14 SIGLEC5 SIGLEC9 SIRPA SIRPB1 SIRPB2 SLC11A1 SLC12A6 SLC15A3 SLC6A6 SMAP2 SPI1 SSH2 STAT6 STK40 STX11 TAP1 TBC1D2B TBXAS1 TCIRG1 TEP1
TGFB1 THEMIS2 TLN1 TLR1 TLR2 TLR4 TLR6 TLR8 TMEM127 TMEM154 TMEM71 TNFRSF10C TNFRSF1A TREM1 TREML2 TREML4 TRIM25 TYMP VASP VNN2 VSIR WAS WIPF1 XPO6 ZDHHC18
